T cell activation via T cell receptor contact with antigen bound to MHC molecule on antigen presenting cell (GO:0002291)
Rattus norvegicus, miEAA, GO Annotations indirect mature

microRNAs (1):
rno-miR-221-5p
